Disease: juvenile amyotrophic lateral sclerosis type 27
Species: Drosophila melanogaster
Database: Alliance of Genome Resources disease annotations
Description: An amyotrophic lateral sclerosis that is characterized by early childhood-onset lower extremity spasticity manifesting as toe walking and gait abnormalities, followed by progressive lower motor neuron-mediated weakness without sensory signs or symptoms and that has material basis in heterozygous mutation in the SPTLC1 gene on chromosome 9q22.
Identifier: DOID:0081381
Synonyms: ALS27; AMYOTROPHIC LATERAL SCLEROSIS 27, JUVENILE; amyotrophic lateral sclerosis type 27
Parent terms: is a autosomal dominant disease; is a Juvenile Amyotrophic Lateral Sclerosis
Evidence codes: IEA electronic annotation

Associated genes (1):
- Spt-I (Serine palmitoyltransferase subunit I): implicated via orthology, IEA based on SPTLC1 (Hsa)
